Compound: METHYL PARATHION
Species: Homo sapiens
Database: DSigDB
Evidence: text mining of abstracts

Genes named with it (4):
- ACHE (acetylcholinesterase (Yt blood group)): PMID 20438731, 24832506, 23554709, 23312317, 22868055, 21286943
- PON2 (paraoxonase 2): PMID 23875606, 19933341, 21728027, 21605969, 20455565, 24411452
- AATF (apoptosis antagonizing transcription factor): PMID 22163525, 23583674, 21633583, 19784758, 20390953, 21969518
- PALLD (palladin, cytoskeletal associated protein): PMID 20628738, 22163525, 20972975, 23021613, 21786386, 24996321
